Organism: Arabidopsis thaliana
Source: AGRIS AtRegNet (part 4 of 5)

DAP-seq targets, PMID 27203113, continued:
AT5G13090, AT5G13100, AT5G13181, AT5G13200, AT5G13250, AT5G13340, AT5G13400, AT5G13410, AT5G13485, AT5G13500, AT5G13520, AT5G13548, AT5G13610, AT5G13620, AT5G13655, AT5G13720, AT5G13760, AT5G13770, AT5G13810, AT5G13825, AT5G13890, AT5G13900, AT5G13940, AT5G13980, AT5G14030,
AT5G14035, AT5G14090, AT5G14120, AT5G14150, AT5G14210, AT5G14230, AT5G14240, AT5G14280, AT5G14290, AT5G14410, AT5G14460, AT5G14470, AT5G14495, AT5G14510, AT5G14520, AT5G14530, AT5G14540, AT5G14610, AT5G14680, AT5G14700, AT5G14830, AT5G14860, AT5G14890, AT5G14920, AT5G14940,
AT5G14970, AT5G14980, AT5G15010, AT5G15050, AT5G15080, AT5G15120, AT5G15140, AT5G15175, AT5G15200, AT5G15254, AT5G15280, AT5G15300, AT5G15320, AT5G15340, AT5G15390, AT5G15430, AT5G15480, AT5G15500, AT5G15520, AT5G15546, AT5G15570, AT5G15620, AT5G15640, AT5G15680, AT5G15690,
AT5G15700, AT5G15740, AT5G15780, AT5G15790, AT5G15810, AT5G15820, AT5G15845, AT5G15870, AT5G15880, AT5G15910, AT5G15980, AT5G15990, AT5G16040, AT5G16090, AT5G16100, AT5G16120, AT5G16130, AT5G16200, AT5G16210, AT5G16235, AT5G16250, AT5G16280, AT5G16300, AT5G16330, AT5G16340,
AT5G16360, AT5G16460, AT5G16470, AT5G16500, AT5G16520, AT5G16550, AT5G16567, AT5G16590, AT5G16660, AT5G16680, AT5G16720, AT5G16730, AT5G16740, AT5G16800, AT5G16870, AT5G16890, AT5G16920, AT5G16930, AT5G16960, AT5G17010, AT5G17040, AT5G17090, AT5G17100, AT5G17150, AT5G17160,
AT5G17165, AT5G17210, AT5G17250, AT5G17270, AT5G17340, AT5G17370, AT5G17390, AT5G17440, AT5G17510, AT5G17570, AT5G17610, AT5G17650, AT5G17680, AT5G17700, AT5G17725, AT5G17740, AT5G17750, AT5G17795, AT5G17820, AT5G17847, AT5G17900, AT5G17910, AT5G17970, AT5G18037, AT5G18140,
AT5G18190, AT5G18220, AT5G18230, AT5G18245, AT5G18250, AT5G18360, AT5G18370, AT5G18390, AT5G18400, AT5G18430, AT5G18460, AT5G18490, AT5G18540, AT5G18590, AT5G18600, AT5G18640, AT5G18650, AT5G18710, AT5G18730, AT5G18740, AT5G18748, AT5G18755, AT5G18770, AT5G18920, AT5G18940,
AT5G19060, AT5G19090, AT5G19100, AT5G19120, AT5G19130, AT5G19165, AT5G19190, AT5G19230, AT5G19250, AT5G19290, AT5G19370, AT5G19390, AT5G19430, AT5G19440, AT5G19473, AT5G19480, AT5G19485, AT5G19500, AT5G19510, AT5G19540, AT5G19570, AT5G19580, AT5G19590, AT5G19640, AT5G19720,
AT5G19729, AT5G19750, AT5G19760, AT5G19840, AT5G19850, AT5G19875, AT5G19900, AT5G19920, AT5G19930, AT5G19940, AT5G19960, AT5G19970, AT5G20030, AT5G20060, AT5G20120, AT5G20130, AT5G20190, AT5G20200, AT5G20260, AT5G20290, AT5G20430, AT5G20500, AT5G20550, AT5G20580, AT5G20600,
AT5G20660, AT5G20670, AT5G20700, AT5G20740, AT5G20790, AT5G20820, AT5G20840, AT5G20860, AT5G20870, AT5G20880, AT5G20885, AT5G20940, AT5G20950, AT5G20970, AT5G21030, AT5G21060, AT5G21070, AT5G21080, AT5G21100, AT5G21105, AT5G21110, AT5G21222, AT5G21280, AT5G21535, AT5G21910,
AT5G21940, AT5G21950, AT5G21960, AT5G22040, AT5G22050, AT5G22140, AT5G22170, AT5G22200, AT5G22310, AT5G22315, AT5G22340, AT5G22355, AT5G22390, AT5G22470, AT5G22480, AT5G22490, AT5G22580, AT5G22610, AT5G22670, AT5G22690, AT5G22720, AT5G22760, AT5G22780, AT5G22810, AT5G22820,
AT5G22890, AT5G22930, AT5G22990, AT5G23035, AT5G23110, AT5G23130, AT5G23155, AT5G23170, AT5G23180, AT5G23200, AT5G23212, AT5G23250, AT5G23280, AT5G23340, AT5G23350, AT5G23360, AT5G23380, AT5G23390, AT5G23430, AT5G23460, AT5G23480, AT5G23510, AT5G23520, AT5G23540, AT5G23550,
AT5G23575, AT5G23665, AT5G23680, AT5G23700, AT5G23710, AT5G23750, AT5G23760, AT5G23820, AT5G23870, AT5G23890, AT5G23900, AT5G23910, AT5G23920, AT5G23930, AT5G23950, AT5G23955, AT5G23970, AT5G24000, AT5G24010, AT5G24080, AT5G24100, AT5G24130, AT5G24165, AT5G24170, AT5G24180,
AT5G24200, AT5G24240, AT5G24260, AT5G24313, AT5G24318, AT5G24320, AT5G24340, AT5G24350, AT5G24352, AT5G24430, AT5G24460, AT5G24490, AT5G24500, AT5G24593, AT5G24600, AT5G24620, AT5G24690, AT5G24710, AT5G24740, AT5G24760, AT5G24790, AT5G24810, AT5G24830, AT5G24870, AT5G24940,
AT5G24970, AT5G25040, AT5G25050, AT5G25070, AT5G25102, AT5G25210, AT5G25230, AT5G25240, AT5G25265, AT5G25280, AT5G25300, AT5G25305, AT5G25320, AT5G25340, AT5G25360, AT5G25410, AT5G25415, AT5G25420, AT5G25430, AT5G25451, AT5G25490, AT5G25590, AT5G25600, AT5G25615, AT5G25625,
AT5G25630, AT5G25750, AT5G25800, AT5G25820, AT5G25850, AT5G25920, AT5G25930, AT5G25950, AT5G25990, AT5G26050, AT5G26070, AT5G26080, AT5G26090, AT5G26100, AT5G26160, AT5G26200, AT5G26220, AT5G26300, AT5G26330, AT5G26582, AT5G26600, AT5G26617, AT5G26620, AT5G26622, AT5G26630,
AT5G26673, AT5G26690, AT5G26710, AT5G26717, AT5G26730, AT5G26731, AT5G26770, AT5G26805, AT5G26810, AT5G26840, AT5G26850, AT5G26960, AT5G27010, AT5G27020, AT5G27037, AT5G27043, AT5G27110, AT5G27160, AT5G27220, AT5G27230, AT5G27240, AT5G27300, AT5G27330, AT5G27345, AT5G27370,
AT5G27395, AT5G27400, AT5G27460, AT5G27470, AT5G27490, AT5G27530, AT5G27606, AT5G27650, AT5G27715, AT5G27770, AT5G27771, AT5G27870, AT5G27885, AT5G27889, AT5G27900, AT5G27930, AT5G27950, AT5G27970, AT5G27980, AT5G27990, AT5G28040, AT5G28050, AT5G28140, AT5G28141, AT5G28190,
AT5G28200, AT5G28210, AT5G28237, AT5G28250, AT5G28280, AT5G28285, AT5G28287, AT5G28295, AT5G28300, AT5G28310, AT5G28463, AT5G28465, AT5G28469, AT5G28470, AT5G28500, AT5G28523, AT5G28527, AT5G28535, AT5G28545, AT5G28570, AT5G28630, AT5G28635, AT5G28642, AT5G28673, AT5G28675,
AT5G28760, AT5G28773, AT5G28776, AT5G28780, AT5G28785, AT5G28800, AT5G28820, AT5G28823, AT5G28845, AT5G28850, AT5G28870, AT5G28885, AT5G28900, AT5G28910, AT5G28919, AT5G28930, AT5G28940, AT5G28960, AT5G28996, AT5G29028, AT5G29056, AT5G29635, AT5G29762, AT5G30495, AT5G31412,
AT5G31770, AT5G31804, AT5G31821, AT5G31838, AT5G32112, AT5G32450, AT5G32513, AT5G32630, AT5G32800, AT5G32925, AT5G33075, AT5G33175, AT5G33260, AT5G33280, AT5G33330, AT5G33365, AT5G33370, AT5G33382, AT5G33390, AT5G33395, AT5G33406, AT5G33410, AT5G33420, AT5G33432, AT5G34431,
AT5G34780, AT5G34790, AT5G34840, AT5G34848, AT5G34930, AT5G35069, AT5G35100, AT5G35111, AT5G35120, AT5G35180, AT5G35200, AT5G35205, AT5G35230, AT5G35240, AT5G35320, AT5G35332, AT5G35341, AT5G35400, AT5G35416, AT5G35450, AT5G35460, AT5G35475, AT5G35555, AT5G35560, AT5G35601,
AT5G35615, AT5G35631, AT5G35660, AT5G35730, AT5G35732, AT5G35735, AT5G35738, AT5G35756, AT5G35760, AT5G35800, AT5G35805, AT5G35860, AT5G35890, AT5G35910, AT5G35930, AT5G35950, AT5G35960, AT5G35970, AT5G35995, AT5G36080, AT5G36100, AT5G36160, AT5G36200, AT5G36210, AT5G36240,
AT5G36270, AT5G36293, AT5G36900, AT5G36920, AT5G36930, AT5G36937, AT5G36990, AT5G37000, AT5G37010, AT5G37030, AT5G37040, AT5G37050, AT5G37070, AT5G37130, AT5G37140, AT5G37170, AT5G37240, AT5G37250, AT5G37290, AT5G37310, AT5G37320, AT5G37330, AT5G37340, AT5G37430, AT5G37450,
AT5G37460, AT5G37480, AT5G37530, AT5G37540, AT5G37550, AT5G37570, AT5G37610, AT5G37690, AT5G37710, AT5G37760, AT5G37790, AT5G37795, AT5G37880, AT5G37900, AT5G37920, AT5G37980, AT5G38000, AT5G38005, AT5G38010, AT5G38030, AT5G38037, AT5G38070, AT5G38130, AT5G38195, AT5G38197,
AT5G38200, AT5G38212, AT5G38290, AT5G38344, AT5G38350, AT5G38378, AT5G38380, AT5G38386, AT5G38393, AT5G38396, AT5G38400, AT5G38440, AT5G38460, AT5G38490, AT5G38500, AT5G38540, AT5G38565, AT5G38580, AT5G38610, AT5G38650, AT5G38680, AT5G38690, AT5G38700, AT5G38710, AT5G38750,
AT5G38780, AT5G38790, AT5G38820, AT5G38830, AT5G38870, AT5G38895, AT5G38975, AT5G38980, AT5G39000, AT5G39010, AT5G39020, AT5G39030, AT5G39060, AT5G39090, AT5G39120, AT5G39200, AT5G39205, AT5G39220, AT5G39240, AT5G39350, AT5G39380, AT5G39390, AT5G39410, AT5G39430, AT5G39470,
AT5G39471, AT5G39493, AT5G39535, AT5G39540, AT5G39560, AT5G39570, AT5G39600, AT5G39785, AT5G39790, AT5G39850, AT5G39861, AT5G39900, AT5G39910, AT5G39940, AT5G39960, AT5G39995, AT5G40000, AT5G40030, AT5G40050, AT5G40070, AT5G40110, AT5G40150, AT5G40190, AT5G40270, AT5G40320,
AT5G40340, AT5G40400, AT5G40405, AT5G40450, AT5G40460, AT5G40470, AT5G40500, AT5G40510, AT5G40540, AT5G40570, AT5G40595, AT5G40630, AT5G40645, AT5G40660, AT5G40700, AT5G40710, AT5G40790, AT5G40800, AT5G40810, AT5G40860, AT5G40880, AT5G40900, AT5G40920, AT5G40980, AT5G41071,
AT5G41109, AT5G41130, AT5G41140, AT5G41265, AT5G41280, AT5G41290, AT5G41320, AT5G41330, AT5G41350, AT5G41420, AT5G41460, AT5G41491, AT5G41530, AT5G41580, AT5G41590, AT5G41612, AT5G41620, AT5G41630, AT5G41670, AT5G41680, AT5G41685, AT5G41710, AT5G41730, AT5G41740, AT5G41765,
AT5G41800, AT5G41850, AT5G41890, AT5G41900, AT5G41908, AT5G41940, AT5G41950, AT5G41980, AT5G42000, AT5G42010, AT5G42050, AT5G42053, AT5G42060, AT5G42110, AT5G42120, AT5G42200, AT5G42220, AT5G42223, AT5G42232, AT5G42265, AT5G42310, AT5G42350, AT5G42360, AT5G42370, AT5G42410,
AT5G42420, AT5G42440, AT5G42490, AT5G42505, AT5G42560, AT5G42567, AT5G42620, AT5G42635, AT5G42640, AT5G42655, AT5G42670, AT5G42680, AT5G42720, AT5G42740, AT5G42760, AT5G42765, AT5G42785, AT5G42850, AT5G42860, AT5G42910, AT5G42940, AT5G42950, AT5G42955, AT5G43020, AT5G43066,
AT5G43100, AT5G43105, AT5G43120, AT5G43150, AT5G43180, AT5G43190, AT5G43211, AT5G43310, AT5G43403, AT5G43415, AT5G43440, AT5G43455, AT5G43460, AT5G43530, AT5G43570, AT5G43590, AT5G43690, AT5G43695, AT5G43730, AT5G43745, AT5G43770, AT5G43820, AT5G43822, AT5G43870, AT5G43920,
AT5G43930, AT5G44010, AT5G44040, AT5G44060, AT5G44080, AT5G44150, AT5G44170, AT5G44220, AT5G44255, AT5G44270, AT5G44350, AT5G44360, AT5G44380, AT5G44390, AT5G44410, AT5G44417, AT5G44440, AT5G44470, AT5G44540, AT5G44550, AT5G44568, AT5G44569, AT5G44572, AT5G44585, AT5G44600,
AT5G44630, AT5G44690, AT5G44720, AT5G44730, AT5G44760, AT5G44860, AT5G44910, AT5G44920, AT5G45000, AT5G45030, AT5G45060, AT5G45095, AT5G45113, AT5G45116, AT5G45180, AT5G45200, AT5G45210, AT5G45220, AT5G45240, AT5G45275, AT5G45290, AT5G45350, AT5G45450, AT5G45475, AT5G45500,
AT5G45520, AT5G45530, AT5G45605, AT5G45630, AT5G45640, AT5G45670, AT5G45700, AT5G45715, AT5G45720, AT5G45740, AT5G45760, AT5G45840, AT5G45850, AT5G45880, AT5G45905, AT5G45950, AT5G45960, AT5G45990, AT5G46040, AT5G46070, AT5G46080, AT5G46100, AT5G46140, AT5G46150, AT5G46160,
AT5G46200, AT5G46220, AT5G46260, AT5G46270, AT5G46440, AT5G46460, AT5G46510, AT5G46520, AT5G46530, AT5G46595, AT5G46600, AT5G46640, AT5G46645, AT5G46650, AT5G46680, AT5G46720, AT5G46730, AT5G46780, AT5G46820, AT5G46840, AT5G46850, AT5G46870, AT5G46871, AT5G46873, AT5G46877,
AT5G46890, AT5G46900, AT5G46910, AT5G46915, AT5G47000, AT5G47030, AT5G47050, AT5G47060, AT5G47130, AT5G47150, AT5G47170, AT5G47250, AT5G47260, AT5G47330, AT5G47340, AT5G47350, AT5G47400, AT5G47430, AT5G47445, AT5G47490, AT5G47510, AT5G47530, AT5G47540, AT5G47550, AT5G47690,
AT5G47730, AT5G47818, AT5G47830, AT5G47928, AT5G47940, AT5G48020, AT5G48050, AT5G48060, AT5G48110, AT5G48140, AT5G48175, AT5G48205, AT5G48210, AT5G48220, AT5G48240, AT5G48270, AT5G48310, AT5G48320, AT5G48335, AT5G48340, AT5G48360, AT5G48370, AT5G48420, AT5G48430, AT5G48470,
AT5G48480, AT5G48510, AT5G48550, AT5G48560, AT5G48570, AT5G48575, AT5G48610, AT5G48650, AT5G48657, AT5G48710, AT5G48775, AT5G48800, AT5G48830, AT5G48900, AT5G49040, AT5G49130, AT5G49138, AT5G49152, AT5G49170, AT5G49180, AT5G49200, AT5G49210, AT5G49220, AT5G49260, AT5G49280,
AT5G49301, AT5G49320, AT5G49334, AT5G49350, AT5G49420, AT5G49435, AT5G49440, AT5G49465, AT5G49540, AT5G49580, AT5G49640, AT5G49665, AT5G49680, AT5G49690, AT5G49750, AT5G49760, AT5G49790, AT5G49840, AT5G49850, AT5G49860, AT5G49870, AT5G49900, AT5G49920, AT5G49950, AT5G49990,
AT5G50010, AT5G50011, AT5G50012, AT5G50020, AT5G50111, AT5G50115, AT5G50120, AT5G50130, AT5G50150, AT5G50170, AT5G50175, AT5G50290, AT5G50315, AT5G50330, AT5G50360, AT5G50361, AT5G50370, AT5G50420, AT5G50450, AT5G50460, AT5G50500, AT5G50760, AT5G50801, AT5G50830, AT5G50840,
AT5G50860, AT5G50915, AT5G50930, AT5G50990, AT5G51030, AT5G51055, AT5G51105, AT5G51130, AT5G51180, AT5G51220, AT5G51250, AT5G51280, AT5G51300, AT5G51310, AT5G51370, AT5G51380, AT5G51400, AT5G51410, AT5G51420, AT5G51470, AT5G51510, AT5G51560, AT5G51630, AT5G51670, AT5G51680,
AT5G51740, AT5G51770, AT5G51780, AT5G51790, AT5G51795, AT5G51800, AT5G51812, AT5G51845, AT5G51890, AT5G51920, AT5G51950, AT5G51970, AT5G51980, AT5G52010, AT5G52055, AT5G52070, AT5G52145, AT5G52190, AT5G52220, AT5G52380, AT5G52390, AT5G52415, AT5G52420, AT5G52530, AT5G52545,
AT5G52547, AT5G52550, AT5G52552, AT5G52580, AT5G52650, AT5G52660, AT5G52700, AT5G52750, AT5G52770, AT5G52800, AT5G52815, AT5G52850, AT5G52901, AT5G52930, AT5G52960, AT5G53010, AT5G53020, AT5G53030, AT5G53050, AT5G53100, AT5G53135, AT5G53140, AT5G53144, AT5G53150, AT5G53220,
AT5G53260, AT5G53310, AT5G53320, AT5G53340, AT5G53420, AT5G53440, AT5G53480, AT5G53490, AT5G53500, AT5G53540, AT5G53588, AT5G53590, AT5G53620, AT5G53680, AT5G53690, AT5G53710, AT5G53730, AT5G53740, AT5G53742, AT5G53750, AT5G53770, AT5G53800, AT5G53840, AT5G53895, AT5G53900,
AT5G53930, AT5G53990, AT5G54000, AT5G54020, AT5G54045, AT5G54064, AT5G54067, AT5G54090, AT5G54100, AT5G54148, AT5G54150, AT5G54170, AT5G54200, AT5G54210, AT5G54215, AT5G54240, AT5G54320, AT5G54450, AT5G54585, AT5G54620, AT5G54630, AT5G54661, AT5G54780, AT5G54790, AT5G54830,
AT5G54865, AT5G54930, AT5G54950, AT5G54980, AT5G54990, AT5G55010, AT5G55040, AT5G55045, AT5G55050, AT5G55060, AT5G55070, AT5G55125, AT5G55132, AT5G55180, AT5G55210, AT5G55220, AT5G55320, AT5G55330, AT5G55340, AT5G55350, AT5G55400, AT5G55507, AT5G55560, AT5G55600, AT5G55620,
AT5G55660, AT5G55670, AT5G55680, AT5G55750, AT5G55790, AT5G55830, AT5G55855, AT5G55860, AT5G55870, AT5G55893, AT5G55900, AT5G55950, AT5G55970, AT5G55980, AT5G56050, AT5G56070, AT5G56190, AT5G56200, AT5G56220, AT5G56310, AT5G56350, AT5G56370, AT5G56410, AT5G56452, AT5G56460,
AT5G56530, AT5G56590, AT5G56610, AT5G56690, AT5G56700, AT5G56730, AT5G56747, AT5G56770, AT5G56840, AT5G56850, AT5G56865, AT5G56880, AT5G56890, AT5G56900, AT5G56975, AT5G57010, AT5G57040, AT5G57070, AT5G57080, AT5G57100, AT5G57120, AT5G57123, AT5G57200, AT5G57250, AT5G57290,
AT5G57345, AT5G57370, AT5G57391, AT5G57400, AT5G57480, AT5G57570, AT5G57625, AT5G57655, AT5G57670, AT5G57710, AT5G57785, AT5G57790, AT5G57820, AT5G57960, AT5G58020, AT5G58090, AT5G58150, AT5G58200, AT5G58300, AT5G58330, AT5G58375, AT5G58390, AT5G58400, AT5G58412, AT5G58420,
AT5G58450, AT5G58490, AT5G58510, AT5G58520, AT5G58530, AT5G58540, AT5G58610, AT5G58620, AT5G58680, AT5G58720, AT5G58750, AT5G58830, AT5G58900, AT5G58920, AT5G58930, AT5G58980, AT5G59020, AT5G59050, AT5G59055, AT5G59100, AT5G59105, AT5G59170, AT5G59190, AT5G59210, AT5G59250,
AT5G59330, AT5G59350, AT5G59460, AT5G59480, AT5G59490, AT5G59500, AT5G59650, AT5G59662, AT5G59670, AT5G59680, AT5G59690, AT5G59700, AT5G59740, AT5G59760, AT5G59770, AT5G59830, AT5G59900, AT5G59930, AT5G59940, AT5G59990, AT5G60000, AT5G60050, AT5G60060, AT5G60070, AT5G60080,
AT5G60140, AT5G60150, AT5G60170, AT5G60190, AT5G60240, AT5G60250, AT5G60260, AT5G60280, AT5G60310, AT5G60335, AT5G60390, AT5G60400, AT5G60430, AT5G60460, AT5G60570, AT5G60580, AT5G60590, AT5G60610, AT5G60630, AT5G60670, AT5G60680, AT5G60700, AT5G60710, AT5G60730, AT5G60750,
AT5G60800, AT5G60940, AT5G60966, AT5G60978, AT5G61050, AT5G61090, AT5G61110, AT5G61120, AT5G61140, AT5G61180, AT5G61190, AT5G61240, AT5G61280, AT5G61330, AT5G61340, AT5G61370, AT5G61390, AT5G61450, AT5G61490, AT5G61510, AT5G61540, AT5G61560, AT5G61570, AT5G61620, AT5G61630,
AT5G61660, AT5G61670, AT5G61680, AT5G61720, AT5G61835, AT5G61880, AT5G61890, AT5G61910, AT5G61940, AT5G61970, AT5G61990, AT5G61997, AT5G62030, AT5G62065, AT5G62080, AT5G62130, AT5G62140, AT5G62150, AT5G62210, AT5G62280, AT5G62330, AT5G62350, AT5G62360, AT5G62400, AT5G62420,
AT5G62440, AT5G62510, AT5G62560, AT5G62576, AT5G62580, AT5G62620, AT5G62710, AT5G62720, AT5G62750, AT5G62820, AT5G62830, AT5G62865, AT5G62890, AT5G62900, AT5G62930, AT5G62950, AT5G62970, AT5G62998, AT5G63010, AT5G63020, AT5G63040, AT5G63120, AT5G63135, AT5G63145, AT5G63180,
AT5G63190, AT5G63195, AT5G63220, AT5G63240, AT5G63270, AT5G63280, AT5G63350, AT5G63370, AT5G63440, AT5G63520, AT5G63550, AT5G63930, AT5G63960, AT5G64010, AT5G64090, AT5G64110, AT5G64130, AT5G64190, AT5G64230, AT5G64250, AT5G64270, AT5G64341, AT5G64342, AT5G64343, AT5G64395,
AT5G64401, AT5G64430, AT5G64450, AT5G64540, AT5G64550, AT5G64552, AT5G64572, AT5G64640, AT5G64680, AT5G64735, AT5G64816, AT5G64820, AT5G64830, AT5G64855, AT5G64880, AT5G64950, AT5G64970, AT5G64980, AT5G65030, AT5G65130, AT5G65170, AT5G65220, AT5G65240, AT5G65290, AT5G65305,
AT5G65320, AT5G65340, AT5G65380, AT5G65400, AT5G65480, AT5G65520, AT5G65530, AT5G65550, AT5G65580, AT5G65590, AT5G65600, AT5G65609, AT5G65615, AT5G65687, AT5G65750, AT5G65760, AT5G65840, AT5G65860, AT5G65900, AT5G65910, AT5G65920, AT5G65925, AT5G65980, AT5G65990, AT5G66010,
AT5G66070, AT5G66090, AT5G66150, AT5G66180, AT5G66211, AT5G66220, AT5G66240, AT5G66310, AT5G66370, AT5G66390, AT5G66440, AT5G66558, AT5G66580, AT5G66600, AT5G66631, AT5G66650, AT5G66658, AT5G66660, AT5G66710, AT5G66720, AT5G66770, AT5G66790, AT5G66800, AT5G66815, AT5G66816,
AT5G66820, AT5G66840, AT5G66960, AT5G67050, AT5G67090, AT5G67130, AT5G67150, AT5G67170, AT5G67200, AT5G67350, AT5G67390, AT5G67411, AT5G67430, AT5G67540, AT5G67610, AT5G67630, AT5G67640, AT5MAT, ATA1, ATAB2, ATAF1, ATB' ALPHA, ATB' GAMMA, ATBCAT-5, ATBETAFRUCT4,
ATBFRUCT1, ATBRXL2, ATC, ATCAD4, AtCaN2, AtCDC48B, ATCHX5, ATCHX7, ATCSLA09, ATCSLA15, ATCSLB05, ATCSLC08, ATCTH, ATE1, ATE2F2, ATECP31, ATERDJ3A, ATERDJ3B, ATG13, ATG18B, ATG18G, ATG2, ATG6, ATG8B, ATG8F,
ATG8H, ATGLR1.2, ATGP4, ATH13, ATHAL3B, ATHB-15, ATHB13, ATHM2, ATHM3, ATHXK4, AtIPCS1, AtIPCS2, ATK1, ATK2, ATK3, AtkdsA1, ATL15, ATL2, ATL4H, ATL5, ATL8, ATLIG4, ATLP-1, ATM, ATM2,
ATMAK3, ATMAP4K ALPHA1, ATMAP65-6, ATMDAR2, ATMIN7, ATML1, ATMPK13, ATMPK8, ATMS1, AtMT4a, AtMYB103, ATN1, ATNTH1, AtNug2, ATO, ATP-PRT2, ATP5, ATPC1, ATPD, ATPI4K ALPHA, ATPMEPCRB, ATPMEPCRC, ATPMEPCRD, AtPOT1b, ATPUP20,
ATR2, ATRAD17, ATRER1A, ATRER1C1, ATRPAC42, ATRX, ATS1, ATS3, ATSAC1B, AtSec20, ATSIK, ATSK12, AtSPO22, ATSTE24, ATSYTF, ATTPPA, ATTPS6, ATU2AF35A, ATU2AF65A, ATVPS33, ATWHY2, ATX1, ATX2, ATXR2, ATXR6,
AUF1, AUL1, AUR2, AUX1, AVA-P1, AVA-P2, AVA-P4, AVP1, AXL, AXR1, AXR3, AXR4, AXS2, AZG1, AZG2, B ALPHA, B120, B160, B70, B73, BAC2, BAG5, BAG7, BAM1, BAM2,
BAM3, BAM4, BAM5, BAM7, BAN, BAS, BASS2, BAT1, BBC1, BBD1, BBM, BBX10, BBX12, BBX14, BBX18, BBX19, BBX21, BBX26, BBX27, BBX28, BBX29, BBX31, BBX8, BCAT-1, BCAT-2,
BCAT4, BCAT7, BCCP2, BCDH BETA1, BCE2, BDG1, BEE1, BEH4, BEL10, BEN1, BET9, BETA-OHASE 1, BFT, BG1, BG3, BGAL10, BGAL12, BGAL17, BGAL2, BGAL3, BGAL5, BGAL7, BGAL8, BGAL9, BGLU1,
BGLU11, BGLU16, BGLU17, BGLU18, BGLU21, BGLU22, BGLU24, BGLU25, BGLU27, BGLU28, BGLU29, BGLU31, BGLU32, BGLU35, BGLU40, BGLU45, BGLU46, BGLU8, bHLH093, BHLH101, BHLH32, bHLH38, BHLH92, BIA1, BIG,
BIK1, BIL4, BIM1, BIM3, BIN2, BIN4, BIO1, BIOF, BIP1, BIP2, BIR1, BKI1, BLH11, BLH2, BLH3, BLH4, BLH7, BLH8, BLT, BMY2, BNQ2, BOA, BOB1, BOP2, BOU,
BPC1, BPC2, BPC5, BPC6, BPM1, BPM2, BPM3, BPS1, BR6OX2, BRC1, BRCA1, BRCA2(IV), BRD4, BRG1, BRG2, BRG3, BRI1, BRIZ2, BRK1, BRL2, BRL3, BSH, BSK1, BSK10, BSK11,
BSK2, BSK3, BSK4, BSK5, BSK6, BSL1, BSL2, BSL3, BST1, BSU1, BT4, BTI2, BTS, BUB3.1, BUBR1, BXL1, BXL2, BXL3, bZIP, BZIP17, bZIP19, bZIP2, bZIP23, BZIP24, BZIP25,
BZIP27, bZIP3, BZIP34, bZIP42, bZIP43, bZIP5, bZIP6, BZIP60, BZIP61, bZIP75, BZO1, BZR1, BZS1, c-NAD-MDH1, C4H, CA1, CAB1, CAC1, CAC3, CAD6, CAD9, CAF1, CAK4, CALS1, CAM1,
CAM5, CAM6, CAM7, CAMBP25, CAMS1, Cand1, CAND1, Cand3, Cand6, Cand8, CAO, CAP1, CARAB-AK-LYS, CaS, CAS1, CASP1, CASP2, CASP5, CAT1, CAT2, CAT4, CAT5, CAT6, CAX1, CAX3,
CAX4, CB5-A, CB5-B, CB5-D, CB5-E, CBF2, CBF4, CBL10, CBL7, CBL8, CBL9, CBP20, CBP60G, CBR, CBSX3, CBSX4, CCB1, CCB3, CCB4, CCD1, CCD7, CCD8, CCH, CCR1, CCR2,
CCR3, CCR4, CCS52A2, CCT, CCT1, CCT2, CDA1, CDC20.2, CDC27a, cdc2cAt, CDC48, CDC48B, CDC5, CDEF1, CDF1, CDF2, CDG1, CDKB1;1, CDKB2;1, CDKB2;2, CDKC;1, CDKD1;1, CDPK1, CDPK19, CDPK2,
CDS1, CDS2, CDT1, CDT1A, CEF, CEL5, CEN2, CENP-C, CEP1, CEP2, CEP3, CER1, CER10, CER2, CER3, CER4, CER7, CES101, CESA4, CESA5, CESA6, CEST, CEV1, CFIM-25, CFM3A,
CFM3B, CGA1, CH1, CHAL, CHI, ChiC, CHL, CHLI1, CHR18, chr31, CHR38, CHR4, CHR42, CHX12, CHX14, CHX15, CHX16, CHX19, CHX20, CHX21, CHX25, CHX26, CHX3, CHX6A, CHX9,
CHY1, CIB1, cICDH, CID12, CID3, CID4, CID9, CIL, CINV1, CIP1, CIP111, CIP4, CIP4.1, CIPK1, CIPK13, CIPK17, CIPK18, CIPK19, CIPK2, CIPK22, CIPK23, CIPK3, CIPK4, CIPK8, CIPK9,
CK1, CKA1, CKA3, CKB2, CKB3, CKB4, CKI1, ckl10, CKL13, CKL2, CKL6, ckl7, ckl8, CKS1, CKS2, CKX6, CKX7, CLA1, CLASP, CLC-A, CLC-B, CLC-C, CLC2, CLE10, CLE17,
CLE18, CLE19, CLE20, CLE26, CLE27, CLE4, CLE41, CLE42, CLE43, CLE45, CLE5, CLE7, CLE8, CLE9, CLF, CLH1, CLL2, CLO4, CLPB3, CLPB4, CLPC1, CLPP3, CLPP4, CLPP6, CLPR1,
CLPS3, CLPX, CLS, CLT2, CLT3, CLUB, CLV1, CM1, CM3, CML23, CML30, CMPG1, CMPG2, CMT3, CNBT1, CNGC10, CNGC11, CNGC12, CNGC15, CNGC16, CNGC5, CNGC6, CNGC7, CNGC9, CNI1,
CNX1, CNX2, CNX5, COB, COBL1, COBL2, COBL5, COBL6, COBL7, COBL8, COI1, COL1, COL4, COL5, COP1, COP8, COP9, COPT3, COQ3, COR314-TM2, COR413IM1, COR47, CORI3, COX15, COX19-2,
CP1, CP12-2, CP12-3, CP29, CP31B, CPC, CPD, CPFTSY, cpHsc70-1, cpHsc70-2, CPI1, CPK14, CPK15, CPK16, CPK17, CPK18, CPK20, CPK23, CPK27, CPK29, CPK30, CPK32, CPK33, CPK34, CPK4,
CPK5, CPK6, CPK7, CPL2, CPL3, CPL4, CPN10, CPN20, CPN60A, CPN60B, Cpn60beta3, CPR1, CPR5, CPSF160, CPSF73-II, CPSRP54, cPT1, cPT5, cPT6, CPUORF47, CPZ, CR4, CR88, CRCK2, CRD1,
CRF10, CRF12, CRF3, CRF4, CRF6, CRF7, CRF9, CRH1, CRK1, CRK10, CRK11, CRK12, CRK13, CRK2, CRK21, CRK24, CRK27, CRK28, CRK29, CRK3, CRK30, CRK31, CRK32, CRK33, CRK34,
CRK38, CRK5, CRK8, CRL2, CRLK1, CRLK2, CRR2, CRR21, CRR28, CRS1, CRT1, CRT1b, CRT3, CRTISO, CRU2, CRU3, CRY1, CRY2, CRY3, CSA1, CSD1, CSD2, CSI1, CSK, CSLA02,
CSLA07, CSLA11, CSLA14, CSLB02, CSLB06, CSLC04, CSLC12, CSLC5, CSLC6, CSLD1, CSLD4, CSLD5, CSLD6, CSLE1, CSLG3, CSN5A, CSP3, CSR1, CST, CSTF64, CSTF77, CSY2, CSY3, CSY5, CTC1,
CTF2B, CTF7, CTL2, CUC1, CUC3, CUE1, CUL2, CUL3, CUL3B, CUL4, CVL1, CW14, CW7, CW9, CWINV2, CWINV5, CWLP, CXE12, CXE16, CXE17, CXE18, CXE20, CXXS1, CXXS2, CYC1BAT,
CYCA1;1, CYCA1;2, CYCA2;1, CYCA2;3, CYCA2;4, CYCA3;2, CYCB1;3, CYCB1;4, CYCB2;4, CYCB3;1, CYCD1;1, CYCD2;1, CYCD3;1, CYCD4;1, CYCD4;2, CYCD5;1, CYCD7;1, CYCJ18, CYCP1;1, CYCP3;2, CYCP4;2, CYCP4;3, CYCT1;3, CYL1, CYP5,
CYP51G1, CYP702A1, CYP702A2, CYP702A3, CYP702A4P, CYP704B1, CYP705A1, CYP705A13, CYP705A2, CYP705A24, CYP705A3, CYP705A9, CYP706A4, CYP706A5, CYP706A6, CYP706A7, CYP707A1, CYP707A2, CYP707A3, CYP707A4, CYP708A1, CYP708A2, CYP708A3, CYP709B1, CYP71,
CYP710A1, CYP710A3, CYP710A4, CYP711A1, CYP712A1, CYP712A2, CYP714A2, CYP715A1, CYP716A2, CYP718, CYP71A12, CYP71A14, CYP71A16, CYP71A27, CYP71A28, CYP71B11, CYP71B14, CYP71B22, CYP71B27, CYP71B36, CYP71B38, CYP71B5, CYP71B6, CYP71B7, CYP71B8,
CYP72A7, CYP72A8, CYP72A9, CYP735A1, CYP735A2, CYP76C4, CYP76C6, CYP76G1, CYP77A5P, CYP77A9, CYP77B1, CYP78A10, CYP78A5, CYP78A7, CYP78A9, CYP79A3P, CYP79A4P, CYP79B3, CYP79C2, CYP79F1, CYP79F2, CYP81D11, CYP81D5, CYP81D8, CYP81F3,
CYP81H1, CYP82C2, CYP82C3, CYP82F1, CYP82G1, CYP83A1, CYP86A1, CYP86A2, CYP86A4, CYP86A7, CYP86A8, CYP86B1, CYP86C1, CYP86C4, CYP87A2, CYP89A3, CYP90D1, CYP94B2, CYP94B3, CYP94C1, CYP94D1, CYP96A12, CYP96A15, CYP96A2, CYP96A4,
CYP96A5, CYP97A3, CYP98A3, CYP98A9, CYS1, CYSB, CYSC1, CYSD1, CYSD2, CZF1, D-CDES, D27, D2HGDH, D6PK, D6PKL2, DA1, DAC, DAD2, DAF1, DAG1, DAG2, DAR4, DAR6, DAR7, DAU2,
DAW1, DAZ2, DBR1, DCAF1, DCF, DCI1, DCL1, DCL2, DCL4, DCP1, DCP5-L, DD18, DD46, DDB1A, DDB2, DDF1, ddf2, DEAR2, DEAR3, DECOY, DEG10, DEG11, DEG14, DEG15, DEG5,
DEG7, DEG9, DEK1, DELTA-OAT, DES-1-LIKE, DES1, DET1, DET2, DFB, DFL1, DFR, DGD1, DGK3, DGK4, DGK5, DGK7, DGL, DGL1, DGR1, DGR2, DHDPS1, DHNAT1, DI21, DIC2, DIM1A,
DIN10, DIN11, DIR1, DIR5, DIR6, DIS2, DiT1, DiT2.2, DJ1B, DJ1C, DJ1D, DJ1F, DL1B, DL1C, DL3, DLAH, DME, DML1, DML2, DML3, DMP1, DMP7, DMR6, DMS11, DMS3,
DOF1, DOF2, DOF2.4, DOF4.3, DOF4.4, DOF4.5, DOF6, DOGT1, DOT1, DOT4, DPB, DPB2, DPBF2, DPE1, DPL1, DRB2, DRB3, DREB19, DREB1A, DREB26, DREB2A, DREB2B, DRG1, DRIP2, DRL1,
DRM2, DRM3, DRP4A, DRP4B, DRP5A, DRT112, DSI-1VOC, DSS1(I), DTX35, DUF 10, DUF2, DUF5, DUF6, DUF7, DUF8, DUR, DUR3, DWA3, DWF1, DWF5, DXR, DYL1, DYT1, E1 ALPHA, E13L3,
EBF1, EBF2, EBP, EBS, EBS1, EC1.4, EC1.5, ECA2, ECA3, ECB2, ECHID, ECI1, ECIP1, ECP63, ECS1, ECT11, ECT5, ECT6, ECT8, EDA10, EDA12, EDA14, EDA16, EDA18, EDA25,
EDA30, EDA32, EDA36, EDA4, EDA40, EDA41, EDA5, EDA6, EDA8, EDD1, EDR1, EDR2, EDS1, EDS16, EDS5, EER4, EFR, EFS, EGL3, EHB1, EHD1, EHD2, EID1, EIF2, EIF2 ALPHA,
EIF3C, EIF3K, EIF4A-2, EIF4B1, EIF4B2, EIF4E, EIF4G, eIFiso4G1, EIL1, EIL2, EIN2, EIR1, ELC-Like, ELF3, ELF4-L1, ELF4-L3, ELF5, ELF6, ELF7, ELF8, ELF9, ELI3-1, ELM1, ELO1, ELP1,
ELP2, EM1, EMB1006, EMB1030, EMB1075, EMB1080, EMB1135, EMB1144, emb1211, emb1220, EMB1241, emb1273, EMB1290, emb1381, emb1417, emb1441, EMB1444, emb1507, EMB1674, emb1688, emb1703, EMB1873, EMB1895, emb1967, emb1997,
emb2004, EMB2016, emb2076, EMB2083, EMB2107, emb2184, emb2191, EMB2219, EMB2247, EMB2261, EMB2271, emb2410, emb2411, EMB2421, emb2444, emb2458, EMB25, EMB269, emb2735, emb2738, emb2739, EMB2744, EMB2745, EMB2753, EMB2756,
EMB2759, EMB2761, EMB2762, EMB2763, EMB2766, EMB2769, EMB2770, EMB2771, EMB2773, EMB2777, EMB2785, EMB2795, EMB2799, EMB2804, EMB2816, EMB3003, EMB3006, EMB3011, EMB3012, EMB3101, EMB3103, EMB3113, EMB3114, EMB3119, EMB3120,
EMB3123, EMB3127, EMB3129, EMB3131, EMB3135, EMB3141, EMB3147, EMF1, EMF2, EMS1, ENDO3, ENDO4, ENGase85B, ENH1, ENO1, ENOC, ENODL1, ENODL11, ENODL12, ENODL14, ENODL16, ENODL18, ENODL20, ENODL21, ENODL22,
ENODL4, ENODL5, ENT7, EOL1, EOL2, EP1, EPF2, EPR1, ER, ERCC1, ERD1, ERD2, ERD2B, ERD4, ERD5, ERD6, ERD7, ERD9, ERDL6, ERF-1, ERF1-2, ERF1-3, ERF104, ERF11, ERF12,
ERF13, ERF15, ERF3, ERF38, ERF5, ERF53, ERF6, ERF7, ERF71, ERF73, ERF8, ERF9, ERG28, ERH3, ERL2, ERO2, ERS, Erv1, ESB1, ESC, ESD4, ESE1, ESE3, ESL1, ESP

Transcription factor: MYB31 (AT1G74650)
